Organism: Rattus norvegicus
Source: Gene Ontology annotations
Aspect: biological process
Evidence codes: IEA electronic annotation; ISO sequence orthology; ISS sequence or structural similarity

Genes annotated directly (7):
- Mfng (MFNG O-fucosylpeptide 3-beta-N-acetylglucosaminyltransferase): involved in, IEA; ISO
- Adam10 (ADAM metallopeptidase domain 10): involved in, ISS
- Bcl3 (BCL3, transcription coactivator): acts upstream of or within, ISO
- Dock11 (dedicator of cytokinesis 11): involved in, ISO
- Taok3 (TAO kinase 3): involved in, ISS; IEA
- Dock10 (dedicator of cytokinesis 10): involved in, ISO
- Cdh17 (cadherin 17): involved in, ISO

Genes annotated directly: involved in, ISS; ISO (4):
Dll1, Lfng, Notch2, Ptk2b

GO term: marginal zone B cell differentiation
The process in which a B cell in the spleen acquires the specialized features of a marginal zone B cell. Marginal zone B cells are localized in a distinct anatomical region of the spleen that represents the major antigen-filtering and scavenging area (by specialized macrophages resident there). It appears that they are preselected to express a BCR repertoire similar to B-1 B cells, biased toward bacterial cell wall constituents and senescent self-components (such as oxidized LDL).
Identifier: GO:0002315
Synonyms: marginal zone B lymphocyte differentiation; marginal zone B-cell differentiation; marginal zone B-lymphocyte differentiation
Parent terms: is a mature B cell differentiation involved in immune response
